18381933-SuppTableS4
Homo sapiens, Harmonizome dataset GeneSigDB Published Gene Signatures

Study: PMID:18381933
Link: http://genesigdb.org/genesigdb/signaturedetail.jsp?signatureId=18381933-SuppTableS4
Set type: PubMedID
Association: gene-PubMedID associations by PubMedID of publication reporting gene signature
Measurement: association by data aggregation

Genes (804):
MARK4, TLE3, FA2H, IDS, PTHLH, PRSS23, SUOX, GREB1, FCGRT, DACH1, SIAH2, FAM193A, CNOT7, MARCKS, NUDT21, SKP1, RASA4, PLIN2, SRSF11, ERBB2, CDK2AP1, BRAP, CEP104, DNAJC16, TRPS1,
AP1AR, WSB2, NAPA, ELOVL2, NIPAL3, RABL2B, ITGBL1, HCFC1R1, MAGI1, IL6ST, ZNF512B, JPT1, TTLL3, TMEM80, CSNK1A1, VPS39, FOXP1, EVI2B, AARSD1, BHLHE40, SEC61B, CA12, DNAJC10, UBE2N, ATP1B3,
RET, CDR2L, STC2, DONSON, DDHD2, HAGH, TES, GALE, H2AZ1, FAM131A, DMAC2L, SDC1, BBOF1, UBE2A, ADIRF, ZC3H14, XBP1, GMPPA, ABLIM1, PPP1R10, S100A11P1, CD99, NCBP1, UTP14C, TMEM165,
PAN2, KLHDC2, KCND3, MAPK6, TUBG2, TBC1D12, CALCOCO1, EGFL8, HIPK2, RFTN1, RBM10, MPHOSPH6, NOVA1, SMARCD3, FZD3, DNAAF11, CFAP69, ENO1, AGTR1, ASMTL, PDZK1, AGFG1, ARHGAP33, PIGN, BRD8,
TPBG, THY1, IL2RG, P3H4, PDP1, GLRX3, GPHN, TRPV6, RTN2, COX19, STRN, CHN1, EZR, B3GNT1, TNFRSF12A, SOX11, F11R, CELSR2, KIFBP, ELF2, KRR1, PHF3, DCPH1, STK10, INTS9,
DDX39A, TTC38, NEDD4L, ACTR3, F8, CRELD1, CASP8, SERPINA3, STX7, WDR6, FARP1, JADE2, NT5DC2, FRAT1, ATG5, NBR1, DAPK1, G6PC3, METTL25B, RGL2, GORASP2, TSNAX, CCL19, SERPINA5, GSTM4,
NF1, GPATCH8, FEM1B, GCH1, PLEK, COPS4, NPEPPS, TIGAR, CERS2, C5orf15, TERF1, CAMSAP1, KANK1, ZNF500, FAAH, COASY, IFT74, MADD, PLEKHB1, SIK3, INAVA, RALB, CTSC, PTPN9, CREBL2,
SEMA3F, LIMS1, UBE3A, TESMIN, TRBV19, EP300, MRPS14, HILPDA, ICMT, L3MBTL1, PSMD1, ROBO1, ATRN, GOSR1, FBXO2, PTPN13, TFRC, VCAM1, PKD2, NRIP1, RSU1, PLA2G6, PPP2R2A, CPB1, SLC31A1,
CLCA2, DCTN4, KIF13B, TLE1, MED13L, CD302, RERE, KRT7, MAP2K7, COG7, BNIP3L, MAOA, BCAM, ESR1, INPP5J, PDIA6, VPS37B, PSMB2, ARFGAP2, LTBP3, TCF3, LMAN2L, MAPT, ZNF264, DNAJC12,
STXBP3, OXTR, ADAM15, SCUBE2, TNK2, BTG2, PKN2, EEF1A2, CD52, ZNF580, PLCB4, DYRK2, CHRD, MLF1, FBXW4, LONP2, TLE2, NAV2, PER3, CDC20, TMPRSS6, ZNF44, CORO1A, TMEM115, BLTP1,
CSRP2, ARL1, BECN1, LZTFL1, FUCA1, COA7, RAP2B, MSL3, RUNX1, CCL5, PIEZO2, GTF2I, CARD10, ATP8B1, FXR1, ASAH1, STAG2, NUMA1, EVL, NUCB2, TPM4, FDPS, SPECC1L, GLA, FAN1,
DNAAF2, SRI, MAP3K12, APBB2, PLAT, GLT8D1, STX16, ANKRD28, SLC6A14, NRIP3, TRAF5, WHRN, CMC2, TSLIG3A, CUL5, CDKN1B, ARL3, FAM114A2, AK4, P4HTM, YAP1, PMEPA1, CRYZL1, OVOL2, TRAK1,
STARD13, BBS1, TFAP2A, SKIC8, H2AJ, PPP1R3C, SUB1, ICAM3, CYB5R1, SRR, TRMT1L, KAT2A, FAR2, DNMBP, MAP4K4, TBX3, MLST8, RETSAT, KDM7A, ERLIN2, IRS2, ATP6AP1, PDLIM5, NCOR2, CYP2B6,
ZNF587, PRPF38B, CACNA2D2, AMFR, SFRP1, TECR, TXNDC5, TNKS, SDR39U1, SYNGR1, RAB5IF, MZT2B, SPIN2A, GMPS, MT1F, SRRM2, BCL2, GSR, LPP, GATAD1, RETREG3, BCKDK, BRD3OS, IGFBP4, PGK1,
MST1L, NAV3, ITGB5, RPS20P22, HEBP1, WDFY3, FUT8, TARBP1, CDK5RAP3, SERPINI1, HMGCS1, MYG1, SMARCD2, BTF3, ARMCX1, ATP9B, SP110, NNT, DNAAF4, KRCC1, FAM89B, MEAK7, RB1CC1, MST1, CHFR,
HEXIM1, SELENBP1, GGCT, TRBC2, AHCYL1, AMIGO2, CALU, ARHGAP19, S100A13, FAM149B1, DMXL1, HDAC1, MED8, SLTM, GSTM1, VEGFA, NENF, DBNDD2, DZANK1, SPR, SGK3, SLC7A6, ALDH6A1, IFT38, ATF6,
MSMO1, IFT140, POGZ, PTN, IKBKB, SAP18, MME, CRIM1, GALNT1, ASB13, CSAD, NFE2L1, U2SURP, FAM234B, SMURF2, MYD88, AHSA2P, CELSR1, SYT17, KCTD9, TSPAN31, TUSC3, TCEA2, ERGIC2, MYO10,
USP48, TNFAIP8, GSAP, SEMA3B, ZBTB20, SAV1, KAT6A, FLNB, AP3S2, SSR1, NUP155, TCEAL4, OPRPN, ARPC2, GOLGA8A, TTLL7, HMGA1, MAST4, P2RX4, WDR19, LMF1, PMAIP1, MFAP1, MATN2, NDUFAF3,
CCNG2, NPEPL1, SLC67A1, PTPRC, MT1E, PEX5, SYBU, BTN3A3, IDUA, TSPAN3, IRS1, MTFR1, CXCR4, FBXL5, ANGEL2, GNB5, ME3, C3orf18, ADCY9, EPHX2, TBC1D9, FAM8A1, AKR7A3, ZNF444, TMEM132A,
STS, AK4P3, GLUL, RALGAPA1, CAP2, TCAP, FBXO16, ERBB4, TMUB2, TRIM33, NOL7, TMBIM4, MAPKAP1, RNASEH1, KIF5C, SBNO2, FGFR2, WWP1, STK32B, N4BP2L1, LRBA, LIN7C, AGL, ACOT9, IGF1R,
SNX1, TCEAL1, EFHC1, YBX1, CTSF, ZNF688, SLC39A14, ABCA5, TMEM208, DOCK2, R3HCC1, LAD1, CHPT1, HNRNPDL, ITPR1, NGRN, ZNF106, MEIS3P2, ICAM1, PIGT, ATXN10, SMCO4, FGFR1, TVP23B, DDX18,
SMARCA2, KMO, FRY, BSDC1, MYL6B, MAPRE2, SMC6, C2CD5, ITGB6, PCMTD2, CKAP4, ZNF7, MACROD1, PPP6R2, CTR9, PER2, PPIP5K1, TBC1D17, MAP2K4, HERC2, CDC23, SNRNP70, WFDC2, MATCAP2, GLYR1,
FBXL2, KCMF1, TUBB, GLI3, PLEKHA5, MYOF, PISD, BICRAL, C12orf43, SYNCRIP, HADH, MINDY2, ARPC5, KDM4B, DCAF10, POLB, PTPRA, LCMT2, CHMP5, KDM3B, HMGN4, LDLR, HMG20A, SLC39A6, TMEM106C,
TMSB10, SH3BGR, CEACAM5, PURA, NFIL3, GATA3, RSBN1, LRP2, POR, S100A11, ORAI3, SFI1, ADAMTS5, PKP4, SEL1L3, DNAJC7, DDAH1, LMBRD1, GABRP, KDELR2, N4BP1, WRN, NAT1, RFNG, SDC4,
MZF1, BMPR1B, SLK, WAPL, OSTF1, MOAP1, KLHL21, STAG3L1, GGA2, SUSD4, TRIM52, MPZL1, TRAPPC11, CETN3, MYH10, SLC24A1, LAMB2, MINDY1, HEBP2, NUP210, SIDT2, SPTLC2, PXMP4, RALA, FADS2,
ZNF395, DCTN6, PSME3, CAMLG, PTP4A2, SLC35E2B, ADCY6, RMND5B, RABEP1, SPATS2L, SCARB1, NAB2, HMGCL, RBBP8, ATN1, CDV3, EIF1AX, KCTD5, NOS1AP, VMP1, FNTA, KAT6B, ABCA3, DDX17, KYNU,
RGS5, BTG3, MYB, MCFD2, MRPS30, PAXIP1, NMI, SH2B1, CORO1C, FBXO9, SPRY2, OSBPL1A, CBX7, TBL1X, HNRNPD, IDH2, BAG1, TCTN1, VAMP2, SOX10, FBP1, SNX3, CST3, PTMS, RANGRF,
GLOD4, CAP1, TMPRSS3, PGAP3, IL13RA1, SOCS5, RRM2, SEC63, CNNM4, SORBS1, CSGALNACT1, EIF4EBP3, PARP6, C1orf21, BCAT2, DOCK1, SERPINB9, NR1D2, COTL1, ABCD3, ARHGAP5, MRNIP, PTOV1, NTRK2, MARS1,
ADCY1, ABAT, ZNF358, DENND1B, ZNF280D, CEP43, ZNF76, COX6C, WFS1, ADGRL1, MAOB, MAP2K5, DCTD, HDAC5, EZH1, LUC7L2, IGF2R, RBM22, SPTSSA, TCP1, DNASE1L2, SLC16A4, LCP1, MLPH, SMARCC2,
MYH11, GIGYF2, IRF8, CIRBP, ITPR2, CUTA, PCSK6, KCNE4, GRB7, PBX1, CLSTN2, UPF3A, CLK1, APBB3, KIAA0319L, DCAF8, UBR5, CCT5, MAN2A2, SORBS3, XPO7, PADI2, NDFIP1, PSMD7, SMARCA4,
TOGARAM1, PIGP, KPNA1, LETMD1, DNALI1, FAM110B, ZDHHC3, PEBP1, ITGB2, NIPSNAP2, ABHD14A, AMT, WASHC5, ERP44, MCM4, ELAPOR1, AKR7A2, HIF1A, N4BP2L2, AKAP11, SLC37A1, NECTIN2, PHGDH, ANXA9, DYNLRB1,
NECAB3, SPTAN1, PSME4, IL7R, C1RL, PCM1, PFKM, PLAU, RABGGTB, DIXDC1, NME3, WASHC4, CLN5, KCTD3, CYP1B1, SMAD3, TM7SF3, ARMCX2, FUT3, CADM1, PHF1, S100A10, DNAJC15, RETREG2, LBR,
ACVR1, KIAA0040, ABCG1, TRIOBP
